G-protein coupled peptide receptor activity (GO:0008528)
Caenorhabditis elegans, WormEnrichr library GO Molecular Function AutoRIF Predicted zscore

Set type: genes predicted for the term from their co-expression with genes already linked to it

Genes (200):
madd-4, lev-10, T07F12.4, F19C6.3, pde-1, nlp-18, olrn-1, pll-1, ida-1, dmsr-8, tbc-16, abts-3, glc-3, K02F2.5, pde-3, gpcp-1, ckr-1, cho-1, C26D10.6, nlp-13, sto-6, ckr-2, M03C11.1, avr-14, rab-3,
pdfr-1, snt-4, nca-2, gpa-7, rgs-6, aexr-3, klu-1, glb-24, cdka-1, cah-2, K05F1.6, ssr-2, tax-6, rga-6, unc-7, marc-5, flp-1, dmsr-1, egl-21, F54C9.7, nhr-1, ZK265.7, ubc-17, tom-1, cah-6,
ilcr-1, F20D6.8, prhg-1, unc-25, rbf-1, seb-3, clh-2, ZC581.9, tpa-1, daf-37, npr-2, lgc-58, jip-1, snt-1, amt-3, ptl-1, sbt-1, nlp-55, gbb-1, unc-77, nrx-1, unc-41, H01G02.3, egl-2, mgl-3,
tbc-8, unc-80, nssp-61, nanp-1, kcnl-1, glr-5, dgk-5, unc-1, sol-1, dgk-3, ncx-4, shl-1, npr-16, pdf-1, mpz-1, kvs-3, unc-9, unc-17, unc-43, F54G2.1, flp-9, arcp-1, cest-19, dyn-1, lgc-57,
gar-1, npr-3, inx-1, flp-15, crf-1, jnk-1, cmk-1, snt-3, unc-2, aex-6, apt-9, dmsr-6, unc-18, unc-10, dop-5, rpy-1, daf-5, H10E21.5, tyra-3, unc-104, unc-14, trp-2, npr-7, F32B5.7, bug-1,
lgc-46, nep-11, dop-2, pitp-1, trk-1, fmil-1, sad-1, unc-79, dgk-1, unc-36, kcnl-3, gbb-2, frm-8, C34B4.3, dop-1, mfsd-6, ZK721.3, cha-1, exp-2, lgc-39, unc-58, zig-5, nep-26, nlp-8, npr-18,
ccb-1, arrd-17, C03H5.6, F10E7.9, acy-2, nrsn-1, W05H12.1, twk-17, syd-1, pde-4, F25E5.16, frpr-18, aat-5, cab-1, cal-4, Y54G2A.26, sipa-1, DH11.5, drn-1, lgc-56, nep-21, frpr-9, plc-1, qui-1, gpa-3,
F28E10.1, sue-1, cpna-5, aex-3, gar-2, nssp-70, F21D12.3, clip-1, rimb-1, arrd-6, tag-180, pghm-1, VM106R.1, eat-4, F58H1.7, unc-103, sul-2, T06F4.1, nlp-14, T12A7.2, T28D6.5, glb-25, unc-13, srsy-2, shw-1
